Aneurysm
Homo sapiens, Harmonizome dataset CTD Gene-Disease Associations

Abnormal outpouching or sac-like dilatation in the wall of an atery, vein or the heart. (Human Phenotype Ontology, HP_0002617)

Link: http://ctdbase.org/detail.go?type=disease&acc=MESH:D000783
Set type: disease
Association: gene-disease associations by manual literature curation
Measurement: association by literature curation

Genes (11):
- MMP1 (matrix metallopeptidase 1)
- CASP3 (caspase 3)
- TNF (tumor necrosis factor)
- FOS (Fos proto-oncogene, AP-1 transcription factor subunit)
- BAX (BCL2 associated X, apoptosis regulator)
- BCL2 (BCL2 apoptosis regulator)
- CRH (corticotropin releasing hormone)
- EDNRB (endothelin receptor type B)
- NGF (nerve growth factor)
- NOS2 (nitric oxide synthase 2)
- BDNF (brain derived neurotrophic factor)
